Organism: Mus musculus
Source: Gene Ontology annotations
Aspect: molecular function
Evidence codes: IDA direct assay; IEA electronic annotation; ISO sequence orthology

Genes annotated directly (3):
- Pde1a (phosphodiesterase 1A, calmodulin-dependent): enables, IDA PMID:15901640; ISO; IEA; ISO PMID:7568196
- Pde1b (phosphodiesterase 1B, Ca2+-calmodulin dependent): enables, ISO PMID:7568196
- Pde1c (phosphodiesterase 1C): enables, ISO PMID:7568196

GO term: calmodulin-activated 3',5'-cyclic-GMP phosphodiesterase activity
Catalysis of the reactions: nucleoside 3',5'-cyclic GMP + H2O = GMP + H+; this activity is activated by binding to calcium-bound calmodulin.
Identifier: GO:0048101
Synonyms: calcium- and calmodulin-regulated cGMP-specific phosphodiesterase activity; calcium- and calmodulin-regulated cyclic-GMP phosphodiesterase activity; calcium/calmodulin-regulated cGMP-specific phosphodiesterase activity
Parent terms: is a 3',5'-cyclic-GMP phosphodiesterase activity
